# nucleocytoplasmic transport

Organism: Xenopus tropicalis
Source: Gene Ontology annotations
Aspect: biological process
Evidence codes: IBA biological aspect of ancestor; IEA electronic annotation

The directed movement of molecules between the nucleus and the cytoplasm.

Genes annotated directly (1):
- aaas (aladin WD repeat nucleoporin): involved in, IBA

Genes annotated directly: acts upstream of or within, IEA (13):
LOC100486598, nup155, nup160, nup35, nup58, nup88, nup98, nutf2, nxt2, ran, ranbp1, xpo7, xpot

Further genes annotated to more specific terms (93):
sem1 desi1 rita1 cchcr1 exd3 kpna7 nup62 fyttd1 nmd3 ipo13 ddx25 tnpo1 poldip3 mcm3ap xpo4 heatr3 thoc7 ipo11 ddx39b strada phax rpain nup133 LOC100497901 kpna2
tpr thoc2 lzts2 ipo9 sec13 xpo1 alyref nup188 lsg1 kpna3 nup214 ipo7 tnpo2 eny2 nup107 ncbp2 stradb gin1 ipo4 nup50 ipo8 tnpo3 ranbp3l eif6 nup153
kpna6 sarnp sprn gle1 npm1 kpna4 pcid2 rangap1 kpnb1 zc3h11a ranbp3 drc5 ddx39a nup93 ncbp1 ranbp2 xpo5.2 fmr1 rae1 pttg1ip2 LOC100490733 thoc3 hikeshi ipo5 kpna1
snupn fam53c thoc5 ltv1 fam53a nup54 iws1 ddx19b sdad1 thoc6 xpo5 pttg1ip nup85 nop9 xpo6 nol6 nxf1 thoc1

Identifier: GO:0006913
Parent terms: is a nuclear transport
Child terms with annotated genes: nuclear export (72); import into nucleus (45)
